ANKRD9 (Homo sapiens): relations recorded in curated interaction databases

ANKRD9 interacts with AMBRA1 (BioGRID) [PMID 33961781]; AMY2A (BioGRID) [PMID 33961781]; ASH2L (BioGRID) [PMID 33961781]; BIK (BioGRID) [PMID 31387940]; BLK (BioGRID) [PMID 33961781]; CES2 (BioGRID) [PMID 33961781]; CRELD1 (BioGRID) [PMID 33961781]; CUL4A (BioGRID) [PMID 33961781]; CUL4B (BioGRID) [PMID 33961781]; CUL5 (BioGRID) [PMID 30293565]; DDA1 (BioGRID) [PMID 33961781]; ELOB (BioGRID) [PMID 30293565, 33961781]; ELOC (BioGRID) [PMID 30293565, 33961781]; IMPDH1 (IntAct/BioGRID) [PMID 28514442, 30293565, 33961781]; IMPDH2 (IntAct/BioGRID) [PMID 26186194, 28514442, 30293565, 31337707, 33961781]; KDM1B (BioGRID) [PMID 33961781]; MGME1 (BioGRID) [PMID 33961781]; RBBP5 (BioGRID) [PMID 33961781]; SERPINF2 (BioGRID) [PMID 33961781]; SNX13 (BioGRID) [PMID 33961781]; SNX14 (BioGRID) [PMID 33961781]; TIMM8A (BioGRID) [PMID 33961781]; TIMM8B (BioGRID) [PMID 33961781]; TOP3B (BioGRID) [PMID 35748872]; UBB (BioGRID) [PMID 33961781].
ANKRD9 interacts with ZNHIT6 (BioGRID) [PMID 33961781].